GO term: adenylate cyclase-inhibiting adrenergic receptor signaling pathway
Species: Mus musculus
Database: Gene Ontology annotations
Description: An adenylate cyclase-inhibiting G protein-coupled receptor signaling pathway initiated by a ligand binding to an adrenergic receptor, and ending with the regulation of a downstream cellular process.
Identifier: GO:0071881
Synonyms: adrenergic receptor, adenylate cyclase inhibiting pathway; adrenergic receptor, adenylyl cyclase inhibiting pathway
Parent terms: is a adenylate cyclase-inhibiting G protein-coupled receptor signaling pathway; is a adrenergic receptor signaling pathway
Aspect: biological process
Evidence codes: IBA biological aspect of ancestor; IEA electronic annotation; IMP mutant phenotype; ISO sequence orthology

Genes annotated directly (4):
- Adra2b (adrenergic receptor, alpha 2b): involved in, IBA; ISO
- Adra2c (adrenergic receptor, alpha 2c): involved in, IBA
- Adra2a (adrenergic receptor, alpha 2a): involved in, IBA; IEA; ISO
- Adrb2 (adrenergic receptor, beta 2): involved in, IMP PMID:11171998; IMP PMID:18056263
